# medulla layer M5

Organism: Drosophila melanogaster
Source: FlyBase phenotype annotations (phenotypic class, or the anatomical structure affected)

Fifth most lateral layer of the medulla. It is defined by the lamina neuron L1's proximal arborization and contains the proximal lamina neuron L5 terminal (Fischbach and Dittrich, 1989).

Genes whose perturbation gives this phenotype (3):
- CadN (Cadherin-N): CadN<M19> (somatic clone) PMID:21297619
- PlexA (Plexin A): PlexA<22> (P-stage) PMID:38738602
- Sema1a (Semaphorin 1a): Sema1a<k13702> (P-stage) PMID:38738602

Identifier: FBbt:00003754
Synonyms: medulla layer 5; proximal L1 layer; stratum M5
Parent terms: is a medulla layer; part of outer medulla
